Organism: Rattus norvegicus
Source: miEAA, miRTarBase mature

microRNAs (1):
- rno-miR-124-3p

microRNA set: Lamc1
